Gene set: REACTOME_GENE_SILENCING_BY_RNA
Species: Mus musculus
Database: MSigDB 2026.2.Mm, Reactome pathways
Description: Gene Silencing by RNA
Exact source: R-MMU-211000

Members (12):
Ago1, Ago2, Ago3, Ago4, Ipo8, Prkra, Ran, Tarbp2, Tnrc6a, Tnrc6b, Tsn, Tsnax
